HMX2 (H6 family homeobox 2)
Homo sapiens, ChEA3 tissue library, urinary

Content: genes co-expressed with the factor in samples of this tissue

Co-expressed genes (300):
TLCD1 CCDC177 SPEF1 CBY3 ITPK1 RNF208 EEF1A1P5 PARD6A NUP210 CALM3 ILRUN MRPL2 SLC35D3 MEA1 PPT2 KISS1 CLPSL2 CTD-2278I10.6 C6orf136 UBE2SP2 RP11-760D2.10 UPF1 KRT8P36 HK2P1 PSMC1P2
AGPAT1 FNDC10 PNPLA2 IDH3B DHX16 RPL32 CLPTM1 DMAC2 MESP2 TAF10 FGFRL1 CST6 CLDN9 UBB COX6A2 BAG6 KLHDC3 LRRC73 BCKDK RP11-104G3.7 PTCHD3P2 GRIN1 RAF1 ZNF878 MPND
AC098831.4 SPATA24 CDC20 LDHB RLN2 NCDN SLC33A2 C3orf36 RP11-137J7.3 MIF4GD MKRN2 APOO TAF7L MEPCE AKR7A2 PGM1 PPDPF CCDC92B RP11-697E2.7 MYPOP RP11-80H5.5 EMC6 KIAA2013 LRRC26 CCDC106
FLOT2 TBC1D22B GSK3A ABHD8 TENM3 CTD-2410N18.5 TUBG1 AC073465.3 PTPRF ERI3 PEX14 NCKIPSD SLC25A11 DYNC2I2 TMEM52 HSD3B1 THAP11 SLC27A4 HSD17B8 DENND1A RP11-77K12.1 TIGD3 RPS10-NUDT3 UQCRFS1P1 UBE2M
CSNK2B PLEKHB1 PRDX2 HPCA KRT18P51 SMKR1 SLCO2A1 CHLSN RPL23AP97 RP11-216N21.2 CRIP3 COX8A RP11-603B24.2 PHB1 EEFSEC CPA5 RP11-831H9.11 TUBB4B HNRNPUL2-BSCL2 NELFE AC002398.9 FAM222B ARL2 RNF5 SLC25A4
IDH3G TUSC2 RP11-805F19.4 YWHAE MTCH1 ACTG1P11 ACTG1P2 AGBL5 SLC35A4 RBPMS2 BHLHA15 RPL32P28 TMEM143 WDTC1 GPR19 MRPL38 EEF1E1-BLOC1S5 MMD2 NDUFB7 SUPT6H ATG4D HGH1 POLR2L HMGA1 KRT8P49
PSMD3 ALKBH5 OR7E24 SLC27A2 DND1P1 NAP1L2 ZNF322P1 MIF NRTN DNPH1 UBA52 CDKN2A HMGB3P22 CLPP PCCB ZNF890P RP5-862P8.3 RP11-554D14.2 SLC16A13 ZC3H3 BRPF3 APEH VPS25 MCAT KRT8P17
SLC25A5 HTRA2 EIF4A1P4 TLE1P1 NAXE NT5M ADAP1 KRT8P45 GPX1 PFDN6 RP11-259P6.3 AKIRIN2 GALK1 TMEM238 RP1-4G17.5 MDH1 GLB1L2 GPR137 IRF2BP1 SLC25A10 TSPY5P PC TUBB2A RP11-240B13.2 PTH2
RAB5C EVI5L POMGNT2 ZSWIM9 TECR TRIR DHRS11 RP11-350O14.18 CAMSAP3 RTN3 ZDHHC22 CH17-12M21.1 UQCC2 BORCS8-MEF2B PDK2 CHCT1 YBX1 RP11-402P6.12 ZFAND3 LHB CPA4 CYC1 OR7E129P OR7E83P KLF14
MAGEE1 INTS5 SLC39A3 CGB5 RPS10P27 RP11-51L5.7 PRKACA PEX5 STX5 SRIP3 RTN4IP1 GPANK1 MDH2 ABCF1 ZNF777 LINGO3 OTUD5 GYG1P3 NRGN TUBB CHTF8 SOWAHA THRA ENSAP2 GCAT
CTD-3214H19.4 F8A1 LDHAP3 ASB12 NEURL2 LARGE2 ENDOG MESP1 KCNS1 MED16 LDHAP7 ATP5MC1 FUZ ZBTB9 RAB4B-EGLN2 RAP1GAP2 MYO18A GARIN5A RP11-184C23.1 INSRR PIP4P1 SEPHS2 ICMT KLC2 RP11-126F18.2
MAPKAP1 RNF10 OGDH SHISAL2B BCKDHA RNF220 TMEM203 CCDC87 TMPOP2 ADCYAP1R1 SPHK2 KIFC1 RP11-20I23.1 CPTP TESMIN SURF2 CASTOR2 COPS6 SYS1-DBNDD2 CDK5 BUB1B-PAK6 HACL1 PSMC3 MRPS24 ZSCAN12P1
